GO term: arachidonate 14,15-epoxygenase activity
Species: Macaca mulatta
Database: Gene Ontology annotations
Description: Catalysis of an NADPH- and oxygen-dependent reaction that converts arachidonic acid to cis-14,15-epoxyeicosatrienoic acid.
Identifier: GO:0008404
Synonyms: arachidonic acid 14,15-epoxygenase activity
Parent terms: is a arachidonate epoxygenase activity
Aspect: molecular function
Evidence codes: IEA electronic annotation

Genes annotated directly (2):
- CYP2J2 (cytochrome P450 family 2 subfamily J member 2): enables, IEA
- CYP1A1 (cytochrome P450 family 1 subfamily A member 1): enables, IEA
